Organism: Homo sapiens
Source: Enrichr library Virus-Host PPI P-HIPSTer 2020
Set type: human proteins that interact, or are predicted to interact, with a virus or viral protein
Resource: http://phipster.org/

Genes (21):
ITGA4, RBL2, RB1, PCBP2, STAT3, ELAVL1, SUMO2, COPS5, HNRNPK, VARS1, FN1, DPPA5, BRCA1, RBL1, CCNB1, SQSTM1, EZR, SRC, EGFR, GRB2, STAT1

Gene set: Human papillomavirus 9 early protein (gene: E7)
